Cerebrum
Mus musculus (genes given as human orthologs), Harmonizome dataset Allen Brain Atlas Adult Mouse Brain Tissue Gene Expression Profiles

An enlarged anterior or upper part of the brain; especially: the expanded anterior portion of the brain that in higher mammals overlies the rest of the brain, consists of cerebral hemispheres and connecting structures, and is considered to be the seat of conscious mental processes. (BRENDA Tissue and Enzyme Source Ontology, BTO_0000239)

Set type: tissue
Association: gene-tissue associations by differential expression of gene across tissues
Measurement: gene expression by in situ hybridization

High expression (3):
EOMES, FRZB, TNFAIP6

Low expression (105):
HOXD10 CABYR PRKCA SLC9B2 DNAI7 SLC24A1 PTPN18 RHBG MYH7 ZDHHC12 DSCAM ZNF384 SLC6A18 SLC26A1 MSTO1 ABCA13 PPP1R3A MIS18BP1 GBX2 GJD3 POC1B CEACAM1 BIRC3 TBC1D25 PRPF4
BPIFC GNAT2 TACR2 SLC2A9 OXT NRF1 EPPIN-WFDC6 ELF4 BNIPL NBR1 C14orf39 FFAR2 EPHX3 TAAR5 TEKT4 IGSF23 WDR72 SAMD3 XPNPEP2 IRF6 DAPL1 ZNF394 ITGAE CCDC169-SOHLH2 CREBZF
CORIN IL13RA2 DMRT3 GPR55 MLANA IL18RAP RPL12 RTEL1 HDAC10 LY6G5B CLEC4M MMP27 NR1H3 NPB GHRH HACD4 AIF1 LRRC18 NRL SLC13A1 GGN SLC22A15 KDELR2 KLRD1 SLC67A1
AWAT1 STK33 TUBE1 FLT3LG SYCP3 CAST LY75 LRRC52 RMDN2 FAM217A SPAST OR4D5 OR4C3 LAD1 MZT1 ICAM1 SNX22 RHCG DENND6A BATF3 ARL9 DTL CHRNB1 SRPK3 A1BG
NXT2 MBD5 MSL1 PNMA3 C4orf51
